Organism: Drosophila melanogaster
Source: Gene Ontology annotations
Aspect: biological process
Evidence codes: IMP mutant phenotype

Genes annotated directly (1):
- Appl (beta amyloid protein precursor-like): involved in, IMP PMID:25609621

GO term: response to electrical stimulus
Any process that results in a change in state or activity of a cell or an organism (in terms of movement, secretion, enzyme production, gene expression, etc.) as a result of an electrical stimulus.
Identifier: GO:0051602
Parent terms: is a response to abiotic stimulus
